# gga-miR-12236-5p

Organism: Gallus gallus
Source: miRDB v6.0
Method: targets predicted by MirTarget, scored from 50 to 100; a score above 80 is most likely real

Predicted targets, score 80 to 90 (46):
- ALDH1A2 (aldehyde dehydrogenase 1 family member A2)
- ARL5B (ADP ribosylation factor like GTPase 5B)
- ATRX (ATRX, chromatin remodeler)
- C6orf58 (chromosome 6 open reading frame 58)
- CD24 (CD24 molecule)
- CDKAL1 (CDK5 regulatory subunit associated protein 1 like 1)
- CEP135 (centrosomal protein 135)
- DCLK1 (doublecortin like kinase 1)
- DGKB (diacylglycerol kinase beta)
- DNAJC13 (DnaJ heat shock protein family (Hsp40) member C13)
- DSCC1 (DNA replication and sister chromatid cohesion 1)
- FAM135A (family with sequence similarity 135 member A)
- GPD2 (glycerol-3-phosphate dehydrogenase 2)
- GPR17 (G protein-coupled receptor 17)
- HSD17B3 (hydroxysteroid 17-beta dehydrogenase 3)
- KCNS2 (potassium voltage-gated channel modifier subfamily S member 2)
- KPNA3 (karyopherin subunit alpha 3)
- LDLRAD4 (low density lipoprotein receptor class A domain containing 4)
- LOC426456 (uncharacterized LOC426456)
- MAU2 (MAU2 sister chromatid cohesion factor)
- MICU2 (mitochondrial calcium uptake 2)
- MTDH (metadherin)
- N4BP2L1 (NEDD4 binding protein 2 like 1)
- NAV3 (neuron navigator 3)
- NDST4 (N-deacetylase and N-sulfotransferase 4)
- OFCC1 (orofacial cleft 1 candidate 1)
- OMG (oligodendrocyte myelin glycoprotein)
- PON1 (paraoxonase 1)
- PPP1R15B (protein phosphatase 1 regulatory subunit 15B)
- PRUNE2 (prune homolog 2)
- RGS7BP (regulator of G-protein signaling 7 binding protein)
- ROPN1L (rhophilin associated tail protein 1 like)
- SALL1 (spalt like transcription factor 1)
- SLC25A24 (solute carrier family 25 member 24)
- SLC30A4 (solute carrier family 30 member 4)
- STX16 (syntaxin 16)
- TMEM200A (transmembrane protein 200A)
- TMSB15B (thymosin beta 15B)
- TOX3 (TOX high mobility group box family member 3)
- TRMT61A (tRNA methyltransferase 61A)
- TSG101 (tumor susceptibility gene 101)
- TTC17 (tetratricopeptide repeat domain 17)
- TTLL1 (tubulin tyrosine ligase like 1)
- VSTM2A (V-set and transmembrane domain containing 2A)
- XKR6 (XK related 6)
- ZBTB20 (zinc finger and BTB domain containing 20)

Predicted targets, score 90 to 100 (17):
- SLC4A4 (solute carrier family 4 member 4)
- HOOK3 (hook microtubule tethering protein 3)
- ANKIB1 (ankyrin repeat and IBR domain containing 1)
- ME3 (malic enzyme 3)
- ADAM10 (ADAM metallopeptidase domain 10)
- CIPC (CLOCK interacting pacemaker)
- ADAMTS19 (ADAM metallopeptidase with thrombospondin type 1 motif, 19)
- CHSY3 (chondroitin sulfate synthase 3)
- SEC24A (SEC24 homolog A, COPII coat complex component)
- KCNMA1 (potassium calcium-activated channel subfamily M alpha 1)
- LOC421108 (chloride channel protein D-like)
- NCF4 (neutrophil cytosolic factor 4)
- ST18 (ST18, C2H2C-type zinc finger)
- IGF2R (insulin like growth factor 2 receptor)
- ERN1 (endoplasmic reticulum to nucleus signaling 1)
- MOCS3 (molybdenum cofactor synthesis 3)
- LOC423176 (astacin like metalloendopeptidase 1)

Transcript models since retired from RefSeq, score 80 or more (45):
- XM_015297661
- XM_015288180
- XM_015297649
- XM_015284802
- XM_015288175
- XM_015297596
- XM_015281895
- XM_015288169
- XM_015297607
- XM_015276406
- XM_015297639
- XM_015283081
- XM_015294096
- XM_015281877
- XM_004938021
- XM_015288153
- XM_015288155
- XM_015288157
- XM_004942651
- XM_015288156
- XM_015275682
- XM_015297602
- XM_015288151
- XM_015288147
- XM_015276409
- XM_015297617
- XM_015276408
- XM_015297598
- XM_015297628
- XM_015280494
- XM_015297657
- XM_015288177
- XM_015281879
- XM_015281876
- XM_015276405
- XM_015288190
- XM_015288164
- XM_015288150
- XM_015288148
- XM_015297646
- XM_015291310
- XM_015276407
- XM_015279888
- XM_015297663
- XM_015275987
